# Primary Myelofibrosis

Organism: Homo sapiens
Source: Harmonizome dataset HuGE Navigator Gene-Phenotype Associations
Set type: phenotype
Association: gene-phenotype associations by automated GWAS curation
Measurement: genetic association by text-mining

A myeloma that is located_in the bone marrow which results_in bone marrow being replaced by fibrous (scar) tissue. (Human Disease Ontology, DOID_4971)

Genes (17):
EZH2, IL22, IDH2, ASXL1, JAK1, NR3C1, IDH1, SRSF2, CBL, MPST, TET2, MPL, DNMT3A, JAK2, SF3B1, CALR, ERCC2
